Gene list: GOMF_HISTONE_OCTAMER_SLIDER_ACTIVITY
Species: Mus musculus
Database: MSigDB 2026.2.Mm, GO molecular function
Description: histone octamer slider activity
Exact source: GO:0140751

Members (6):
- Rsf1 (remodeling and spacing factor 1)
- Smarca1 (SNF2 related chromatin remodeling ATPase 1)
- Smarca2 (SWI/SNF related BAF chromatin remodeling complex subunit ATPase 2)
- Smarca4 (SWI/SNF related, matrix associated, actin dependent regulator of chromatin, subfamily a, member 4)
- Smarca5 (SNF2 related chromatin remodeling ATPase 5)
- Smarcad1 (SNF2 related chromatin remodeling ATPase with DExD box 1)
